StemCells_Secco09_29genes
Homo sapiens, GeneSigDB

Table 5. Top 30 over-expressed protein-coding genes in MSC from UCB

Tissue: Mesenchymal Stem Cells
Study organism: Human
Platform: Custom Oligo Array
Source paper: PMID 20058202, Table51

Genes (28):
- ABLIM1 (actin binding LIM protein 1)
- ADAMTS1 (ADAM metallopeptidase with thrombospondin type 1 motif 1)
- AGT (angiotensinogen)
- CCN5 (cellular communication network factor 5)
- COL14A1 (collagen type XIV alpha 1 chain)
- COL21A1 (collagen type XXI alpha 1 chain)
- EBF1 (EBF transcription factor 1)
- EBF3 (EBF transcription factor 3)
- ELN (elastin)
- EMP1 (epithelial membrane protein 1)
- ENPP2 (ectonucleotide pyrophosphatase/phosphodiesterase 2)
- EPB41L3 (erythrocyte membrane protein band 4.1 like 3)
- EPHA5 (EPH receptor A5)
- FMN1 (formin 1)
- HECW2 (HECT, C2 and WW domain containing E3 ubiquitin protein ligase 2)
- ITGA7 (integrin subunit alpha 7)
- JAG1 (jagged canonical Notch ligand 1)
- KCNN4 (potassium calcium-activated channel subfamily N member 4)
- MTERF4 (mitochondrial transcription termination factor 4)
- MYH11 (myosin heavy chain 11)
- PDE1C (phosphodiesterase 1C)
- PGAP4 (post-GPI attachment to proteins GalNAc transferase 4)
- PLAU (plasminogen activator, urokinase)
- POSTN (periostin)
- RGS5 (regulator of G protein signaling 5)
- RIMS3 (regulating synaptic membrane exocytosis 3)
- RNF144B (ring finger protein 144B)
- SPP1 (secreted phosphoprotein 1)
